GALR1/2/3 -> Neurotransmitter Metabolism
Homo sapiens, Enrichr library Elsevier Pathway Collection

Set type: genes taking part in a curated pathway
Resource: http://www.transgene.ru/disease-pathways/

Genes (12):
GNA11, DDC, ITPR1, GNAQ, GNAI1, GAL, GALR3, SLC18A3, GALR1, GALR2, GNAI2, TRPV1
